YTHDF2 (Homo sapiens): relations recorded in MSigDB transcription factor motif sets

YTHDF2 has its expression controlled by E2F1; EGR1; EGR2; EGR3; ELK1; ESRRA; FOXN1; GCM1; IRF7; LEF1; MAX; MYC; MYOD1; NHLH1; PAX4; REPIN1; RORA; SP1; SPZ1; TCF12; TCF3; TFAP2A; TFAP2C; TFAP4; TFDP1.
YTHDF2 has its expression controlled by UBP1; ZBTB14.